Gene list: PMC5121332-ncomms13396-s5.xlsx-D14 Up-Lmo2 bound-Supplementary Data 4 4Dpi Lmo2-bound Genes That Upregulated At 14Dpi
Species: Homo sapiens
Database: Enrichr library Rummagene signatures
Study: PMC5121332
Set type: gene sets mined from supplementary tables of open-access papers
Resource: https://rummagene.com/

Labelled up (60):
TCF3, PTN, NID2, JAZF1, BST2, FOSB, RERG, COL15A1, PRSS35, ITPR1, CYB5R2, COL8A2, CRTAP, PLPP3, SEMA5A, FBLN1, THRA, PODN, LGR5, SRPX, PDGFRA, SLIT3, PMP22, KANK4, ABI3BP,
GLT8D2, KLF2, FMOD, ARRDC3, MID1, MEOX1, IGF1, NCALD, PRELP, MARCKS, LUM, COL1A2, OLFML3, AUTS2, STARD5, LAMC1, COL12A1, PTPRD, TSPAN18, NFIB, GAB1, TIMP3, NRBP2, MYLK, TMEM178A,
COL3A1, SMAD5, WNT5A, BMP4, EHBP1, VAMP4, COL6A2, ADAM23, ITGBL1, ADAMTS2
